LINC02392
Homo sapiens, Enrichr library lncHUB lncRNA Co-Expression

Set type: genes whose expression correlates most with the named gene across public RNA-seq samples
Resource: https://amp.pharm.mssm.edu/lnchub/

Genes (100):
IBSP SCYL2 COL5A3 COLGALT1 CD209 OPN1SW CD276 CSF1 ISL2 FAP CALU TOX2 SIGLEC15 GPX8 UCN2 EMP3 SPARC ADAMTS2 SLC20A1 FBN1 IZUMO3 IL36B METRNL EMILIN2 ABL2
DEPDC4 TMEM158 P3H1 ANGPTL2 RAB3IL1 ENTHD1 CCN4 CALHM2 COL5A1 CTDSP2 COL6A1 HMG20A SH2B3 MSANTD3 SH3PXD2B WIPF1 CMKLR1 PDCD1LG2 FYN SNUPN FBXO22 CNIH3 RCN3 GLO1 TRPV2
TIMP2 PLOD3 TICAM2 TRAM2 PLEKHO2 DCDC2C GYPC CALHM5 LIMK1 CD163L1 COL6A2 MED8 TMEM119 ADAMTS14 PLAUR SLC35B4 OLFML2B LGALS1 CSPG4 TBC1D21 LIF SMIM29 C12orf71 MMP14 ATP2B1
TWIST1 PLEKHO1 SNAI2 SYDE1 CEP295NL C8orf48 LAMA4 SRPX ROR1 KRT77 IL11 IMP3 CMTM3 STC1 MAFB TRAF1 PPP1R18 GFRAL CAVIN3 AP1M1 PDGFRB PTPN9 MMP2 ELK3 RTL3
